Organism: Homo sapiens
Source: miEAA, NPInter mature

microRNAs (26):
hsa-miR-106b-3p, hsa-miR-302d-3p, hsa-miR-302b-3p, hsa-miR-130a-3p, hsa-miR-373-3p, hsa-miR-218-1-3p, hsa-miR-324-3p, hsa-miR-519d-3p, hsa-miR-520a-5p, hsa-miR-93-3p, hsa-miR-19b-1-5p, hsa-miR-4735-5p, hsa-miR-520d-5p, hsa-miR-18b-5p, hsa-miR-520e-3p, hsa-miR-106a-3p, hsa-miR-302a-3p, hsa-miR-520b-3p, hsa-miR-302e, hsa-miR-520c-3p, hsa-miR-18a-3p, hsa-miR-130b-3p, hsa-miR-20b-3p, hsa-miR-372-3p, hsa-miR-526b-3p,
hsa-miR-520f-3p

microRNA set: DDX20
